microRNA set: phosphopentomutase activity (GO:0008973)
Species: Homo sapiens
Database: miEAA, GO Annotations indirect mature

microRNAs (14):
- hsa-miR-9-3p
- hsa-miR-548x-3p
- hsa-miR-5582-3p
- hsa-miR-3613-3p
- hsa-miR-375-3p
- hsa-miR-548ae-3p
- hsa-miR-548am-3p
- hsa-miR-124-3p
- hsa-miR-548aq-3p
- hsa-miR-1-3p
- hsa-miR-548aj-3p
- hsa-miR-548ah-3p
- hsa-miR-5000-5p
- hsa-miR-548j-3p
